Organism: Drosophila melanogaster
Source: FlyEnrichr library GO Biological Process 2018
Set type: genes annotated to a Gene Ontology biological process

Genes (14):
Cad74A, Cad86C, Cad87A, Cad88C, Cad89D, Cad96Cb, Cad99C, CadN, CadN2, Cals, ds, ft, kug, shg

Set: cell-cell adhesion mediated by cadherin (GO:0044331)
